Organism: Rattus norvegicus
Source: miEAA, GO Annotations indirect mature

microRNAs (1):
rno-miR-423-3p

microRNA set: negative regulation of smooth muscle cell-matrix adhesion (GO:2000098)
